abnormal splenocyte proliferation
Mus musculus (genes given as human orthologs), Harmonizome dataset MPO Gene-Phenotype Associations

anomaly in the ability of a splenocyte cell population to undergo expansion by cell division (Mammalian Phenotype Ontology, MP_0009334)

Link: http://www.informatics.jax.org/searches/Phat.cgi?id=MP:0009334
Set type: phenotype
Association: gene-phenotype associations from phenotyping studies of knockout mice
Measurement: association by various assays depending on phenotype

Genes (33):
PRKCQ CCR2 CRLF2 TIMD4 TP53 NTAN1 IFNG TNFRSF9 CCNE1 POMC FLG IFNGR1 TICAM1 TLR7 COMMD3-BMI1 OPRM1 MTOR CTC1 CD28 PTPN6 APEX2 EEF1E1 CDKN2A RNF128 CHI3L1
AIRE VDR CD247 TNFSF14 CXCL10 CBX2 TLR2 SIGIRR
